# L-tryptophan degradation XI (mammalian, via kynurenine)

Organism: Homo sapiens
Source: Biocyc, Enrichment Map gene sets

Genes (14):
- AADAT (aminoadipate aminotransferase)
- ACMSD (aminocarboxymuconate semialdehyde decarboxylase)
- AFMID (arylformamidase)
- ALDH8A1 (aldehyde dehydrogenase 8 family member A1)
- DHTKD1 (dehydrogenase E1 and transketolase domain containing 1)
- GOT2 (glutamic-oxaloacetic transaminase 2)
- HAAO (3-hydroxyanthranilate 3,4-dioxygenase)
- IDO1 (indoleamine 2,3-dioxygenase 1)
- IDO2 (indoleamine 2,3-dioxygenase 2)
- KMO (kynurenine 3-monooxygenase)
- KYAT1 (kynurenine aminotransferase 1)
- KYAT3 (kynurenine aminotransferase 3)
- KYNU (kynureninase)
- TDO2 (tryptophan 2,3-dioxygenase)

Identifier: PWY-6309
